# airways

Organism: Homo sapiens
Source: Harmonizome dataset GeneRIF Biological Term Annotations
Set type: biological term
Association: gene-biological term associations from literature-supported statements describing functions of genes
Measurement: association by literature curation

Genes (120):
ACTA2, ADAM33, ADAM8, ADORA2B, ADRB2, AGER, ANGPT2, BDKRB1, BPI, BPIFA1, BPIFB1, CALCA, CAMP, CCL11, CCL5, CCR4, CD200, CFTR, CHI3L1, CLCN2, CSF3, CTNNB1, CXCL10, CXCL11, CXCL8,
CXCR3, CYSLTR1, DDR1, DHX58, DTD1, EDN1, EDNRA, EDNRB, EGFR, F2, F2RL1, F9, FOXP3, FPR2, GSTA1, GSTM1, GSTP1, HAVCR2, HDAC6, HIF1A, IFIH1, IL17A, IL1B, IL33, IL5,
IL9, IRAK3, ITGA5, KLK1, LAPTM4B, LGALS9, LPO, LTB4R, MAP3K8, MDK, MIR19A, MIR221, MMP2, MMP25, MMP9, MPO, MS4A2, MUC5AC, MUC5B, MYH11, MYLK, NECTIN4, NFKB1, NGF, NOS2,
NPSR1, NTRK1, P2RY2, PLA2G10, PLA2G2A, PLAUR, PON1, PRKCD, PTGS1, PTGS2, PTX3, SCGB1A1, SCNN1A, SCNN1B, SCNN1G, SDC4, SERPINB1, SFTPA1, SLAMF1, SLC22A1, SLC22A2, SPMIP6, SPP1, TAGLN, TBXA2R,
TGFB1, TGM2, THBD, TLR4, TLR9, TMPRSS11D, TNC, TNF, TNFRSF10A, TNFRSF10B, TNFRSF10D, TNFSF10, TNFSF4, TRPA1, TRPV1, TSC22D3, TSLP, UTS2, VCAM1, VEGFA
